GO term: DNA-dependent protein kinase complex
Species: Rattus norvegicus
Database: Gene Ontology annotations
Description: A protein complex that is involved in the repair of DNA double-strand breaks and, in mammals, V(D)J recombination events. It consists of the DNA-dependent protein kinase catalytic subunit (DNA-PKcs) and the DNA end-binding heterodimer Ku.
Identifier: GO:0070418
Synonyms: DNA-PK complex; DNA-PK-Ku antigen complex
Parent terms: is a nuclear protein-containing complex; is a serine/threonine protein kinase complex
Aspect: cellular component
Evidence codes: IEA electronic annotation; ISO sequence orthology

Genes annotated directly (5):
- Prkdc (protein kinase, DNA-activated, catalytic subunit): part of, ISO
- Uvrag (UV radiation resistance associated): colocalizes with, IEA | part of, ISO
- Xrcc5 (X-ray repair cross complementing 5): part of, ISO
- Xrcc6 (X-ray repair cross complementing 6): part of, IEA; ISO
- Zbtb7a (zinc finger and BTB domain containing 7A): part of, ISO
